# pro-T cell differentiation

Organism: Rattus norvegicus
Source: Gene Ontology annotations
Aspect: biological process
Evidence codes: IEA electronic annotation; ISO sequence orthology

The process in which a precursor cell type acquires the specialized features of a pro-T cell. Pro-T cells are the earliest stage of the T cell lineage but are not fully committed.

Genes annotated directly (3):
- Spi1 (Spi-1 proto-oncogene): involved in, IEA; ISO
- Gata3 (GATA binding protein 3): acts upstream of or within, ISO
- Flt3 (Fms related receptor tyrosine kinase 3): acts upstream of or within, ISO

Identifier: GO:0002572
Synonyms: pro-T lymphocyte differentiation
Parent terms: is a lymphoid progenitor cell differentiation; part of T cell differentiation
